# cAMP response element binding

Organism: Mus musculus
Source: Gene Ontology annotations
Aspect: molecular function
Evidence codes: IBA biological aspect of ancestor; IDA direct assay; IEA electronic annotation; IMP mutant phenotype; ISO sequence orthology; ISS sequence or structural similarity

Binding to a cyclic AMP response element (CRE), a short palindrome-containing sequence found in the promoters of genes whose expression is regulated in response to cyclic AMP.

Genes annotated directly (13):
- Atf2 (activating transcription factor 2): enables, IDA PMID:11231009; IBA; ISO; IEA
- Atf4 (activating transcription factor 4): enables, IDA (has input Abcg2) PMID:22396548
- Atf7 (activating transcription factor 7): enables, IBA
- Creb1 (cAMP responsive element binding protein 1): enables, IDA (part of T cell) PMID:23729669; IBA; IEA; ISO
- Creb3l1 (cAMP responsive element binding protein 3-like 1): enables, IDA PMID:19767743; IBA; IEA
- Creb3l2 (cAMP responsive element binding protein 3-like 2): enables, IMP PMID:19767744; IBA; IEA; ISO
- Creb5 (cAMP responsive element binding protein 5): enables, IBA
- E4f1 (E4F transcription factor 1): enables, IEA; ISO
- Hmga2 (high mobility group AT-hook 2): enables, ISS; ISO
- Jdp2 (Jun dimerization protein 2): enables, IDA PMID:11231009
- Jun (Jun proto-oncogene, AP-1 transcription factor subunit): enables, IEA; ISO
- Nr4a3 (nuclear receptor subfamily 4, group A, member 3): enables, IDA PMID:23897430
- Tcf12 (transcription factor 12): enables, ISO

Identifier: GO:0035497
Synonyms: cAMP-responsive element binding; CRE binding; cyclic AMP response element binding; cyclic-AMP response element binding; cyclic-AMP-responsive element binding
Parent terms: is a RNA polymerase II cis-regulatory region sequence-specific DNA binding
